# melanosome localization

Organism: Xenopus tropicalis
Source: Gene Ontology annotations
Aspect: biological process
Evidence codes: ISS sequence or structural similarity

Any process in which a melanosome is transported to, and/or maintained in, a specific location within the cell.

Genes annotated directly (1):
- mreg (melanoregulin): acts upstream of or within, ISS

Further genes annotated to more specific terms (5):
LOC100492396, shroom2, bbs5, rab11a, arl6

Identifier: GO:0032400
Synonyms: melanosome localisation
Parent terms: is a pigment granule localization
Child terms with annotated genes: establishment of melanosome localization (6); melanosome transport (5)
